Gene set: MP:0006344 small second pharyngeal arch
Species: Mus musculus
Database: Enrichr library MGI Mammalian Phenotype 2017
Set type: genes associated with a phenotype

Genes (10):
- Csnk2a1 (casein kinase 2, alpha 1 polypeptide)
- Edn1 (endothelin 1)
- Efnb2 (ephrin B2)
- Fgfr1 (fibroblast growth factor receptor 1)
- Foxo1 (forkhead box O1)
- Hif1a (hypoxia inducible factor 1, alpha subunit)
- Hoxa1 (homeobox A1)
- Itgb1 (integrin beta 1 (fibronectin receptor beta))
- Tbx1 (T-box 1)
- Mapk7 (mitogen-activated protein kinase 7)
